CPA3 (Homo sapiens): relations recorded in MSigDB transcription factor motif sets

CPA3 has its expression controlled by NR3C1; STAT4; STAT6.